Interleukin-6 signaling
Homo sapiens, miEAA, miRPathDB Reactome mature

microRNAs (14):
- hsa-miR-146a-5p
- hsa-miR-126-5p
- hsa-miR-23a-3p
- hsa-miR-124-3p
- hsa-miR-4720-3p
- hsa-miR-203a-3p
- hsa-let-7c-5p
- hsa-miR-223-3p
- hsa-miR-4473
- hsa-miR-653-5p
- hsa-miR-125b-5p
- hsa-miR-155-5p
- hsa-miR-4804-3p
- hsa-miR-451a
